Organism: Homo sapiens
Source: miEAA, GO Annotations indirect mature

microRNAs (6):
hsa-miR-221-3p hsa-miR-7-5p hsa-miR-92b-3p hsa-miR-92a-3p hsa-miR-93-3p hsa-let-7b-5p

microRNA set: negative regulation of hemoglobin biosynthetic process (GO:0046986)
